negative regulation of motor neuron apoptotic process
Rattus norvegicus, Gene Ontology annotations

Any process that stops, prevents or reduces the frequency, rate or extent of motor neuron apoptotic process.

Identifier: GO:2000672
Synonyms: negative regulation of motoneuron apoptosis
Parent terms: is a negative regulation of neuron apoptotic process; is a regulation of motor neuron apoptotic process
Regulates: negatively regulates motor neuron apoptotic process
Aspect: biological process
Evidence codes: IEA electronic annotation; ISO sequence orthology

Genes annotated directly (6):
- Map2k4 (mitogen activated protein kinase kinase 4): acts upstream of or within, ISO
- Crlf1 (cytokine receptor-like factor 1): involved in, IEA; ISO
- Zpr1 (ZPR1 zinc finger): involved in, ISO
- Bag1 (BAG cochaperone 1): acts upstream of or within, ISO
- Vps54 (VPS54 subunit of GARP complex): involved in, ISO
- Map3k12 (mitogen activated protein kinase kinase kinase 12): acts upstream of or within, ISO
